REL
Homo sapiens, Harmonizome dataset MotifMap Predicted Transcription Factor Targets

v-rel avian reticuloendotheliosis viral oncogene homolog. This gene encodes a protein that belongs to the Rel homology domain/immunoglobulin-like fold, plexin, transcription factor (RHD/IPT) family. Members of this family regulate genes involved in apoptosis, inflammation, the immune response, and oncogenic processes. This proto-oncogene plays a role in the survival and proliferation of B lymphocytes. Mutation or amplification of this gene is associated with B-cell lymphomas, including Hodgkin's lymphoma. Single nucleotide polymorphisms in this gene are associated with susceptibility to ulcerative colitis and rheumatoid arthritis. Alternative splicing results in multiple transcript variants encoding different isoforms. [provided by RefSeq, Apr 2014] (NCBI Entrez Gene Database, 5966)

Set type: transcription factor
Association: target gene-transcription factor associations predicted using known transcription factor binding site motifs
Measurement: association by computational motif search

Genes (212):
RPS6KA4 CXCL1 VASH2 HDAC9 FBRS STXBP5L L1CAM EML2 PQBP1 CSF2RB CLIC5 MIR3935 GREM1 FLJ16124 ARID3B MFSD11 RIPK2 ERAL1 ZBTB1 CHD2 MIR4505 RBP5 TBC1D22B PRDM12 PTPRR
CDK8 SCAF1 RAB10 KIT METTL1 C10orf55 NEBL-AS1 IRF8 TOM1L1 MIR1915 ORAI1 GPC6 SMAD3 FFAR2 HLA-DMA MAMDC2 GLRA2 EFCAB6 MYB EGFR NTNG1 ADTRP GDNF-AS1 BIRC3 KLHL5
ANK2 CEP152 DUSP22 DTX4 CA14 NFKBIB CNKSR2 LOC284648 PCDH9 BICC1 EIF4A2 FLJ31104 ARL14 PATJ BSPRY ARHGAP26-AS1 VCAN PEA15 TNK2 FAM187A ZBTB39 SMPD2 LOC646626 AHDC1 PARK7
SORL1 EDNRA GRK5 EGOT KAT7 CYLD SEC24A KRTAP13-1 ZC3H12A EHBP1L1 TNFRSF1B ALG6 PIM1 SLC12A8 UBL7 E2F5 EIF5A ITPKC BCL6B LRRC7 RAB12 NFKB2 PAK4 NCS1 MSX1
B2M AHI1 KDM2A LTB SOCS2 ZNRF1 MED8 LRCH1 LINC01549 NDUFS2 GADD45B EHF PAK3 RELB NTRK1 CALR CD86 TOR3A MADCAM1 SETD5 FXYD7 KSR1 CSRP1 RAPGEF4 SH2B3
HECTD1 IL25 HIVEP1 IL1RAPL1 POU2F3 REL LINC00486 COMMD3 CLPTM1 VANGL2 PI3 TNFAIP3 MLLT11 HS1BP3 MIR4285 PDZD2 NAMA SYNPO RYR3 BMAL1 CCL20 SUPT4H1 SOX13 PPP6C IKZF3
BCL3 ECPAS BMP2K DSP ST7 RPS6KA1 KREMEN2 CACHD1 CD82 PSD COMMD3-BMI1 PACS1 TBC1D17 MMP9 CSF1 LINC00570 ARL6IP5 ELF3 TNFSF8 MIR1538 ENO1 VRTN HES1 UBE2E1 TDRD10
CAMTA1 EGR2 MSL1 IKBKE PNKD IL13RA1 NLK GPBP1 PPP1R14C TUBGCP4 KLF5 LOC729683 FAM162A UCK2 KMT2A ETV3L MIR4792 VIM RELT DTX3 APPL1 BIRC2 AGO1 TRPT1 CREB1
PCDH10 ICAM1 ATP5MC1 ENTREP1 KCNA2 KIAA1217 ACTN3 PFN1 LAMP5 FTHL17 MIR4322 GATA4
